Gene set: IgM group
Species: Homo sapiens
Database: Enrichr library Enrichr Users Contributed Lists 2020
Set type: gene lists contributed by users
Resource: https://maayanlab.cloud/Enrichr

Genes (34):
- AHCY (adenosylhomocysteinase)
- ARPC4 (actin related protein 2/3 complex subunit 4)
- CHCHD3 (coiled-coil-helix-coiled-coil-helix domain containing 3)
- DDX1 (DEAD-box helicase 1)
- DDX6 (DEAD-box helicase 6)
- DOCK2 (dedicator of cytokinesis 2)
- G3BP2 (G3BP stress granule assembly factor 2)
- GDI2 (GDP dissociation inhibitor 2)
- GIMAP1 (GTPase, IMAP family member 1)
- JUP (junction plakoglobin)
- KHDRBS1 (KH RNA binding domain containing, signal transduction associated 1)
- KRT33A (keratin 33A)
- KRT36 (keratin 36)
- KRT86 (keratin 86)
- MTDH (metadherin)
- MTHFD1 (methylenetetrahydrofolate dehydrogenase, cyclohydrolase and formyltetrahydrofolate synthetase 1)
- PPP1R12C (protein phosphatase 1 regulatory subunit 12C)
- PPP4R3A (protein phosphatase 4 regulatory subunit 3A)
- PRKDC (protein kinase, DNA-activated, catalytic subunit)
- PSMD2 (proteasome 26S subunit ubiquitin receptor, non-ATPase 2)
- PUF60 (poly(U) binding splicing factor 60)
- PURB (purine rich element binding protein B)
- RBMX (RNA binding motif protein X-linked)
- RCSD1 (RCSD domain containing 1)
- RPN1 (ribophorin I)
- RPS16 (ribosomal protein S16)
- RUVBL2 (RuvB like AAA ATPase 2)
- S100A9 (S100 calcium binding protein A9)
- SF1 (splicing factor 1)
- SLC25A3 (solute carrier family 25 member 3)
- SRRM1 (serine and arginine repetitive matrix 1)
- SSH1 (slingshot protein phosphatase 1)
- TOP1 (DNA topoisomerase I)
- VDAC2 (voltage dependent anion channel 2)
